Organism: Xenopus tropicalis
Source: Gene Ontology annotations
Aspect: molecular function
Evidence codes: ISS sequence or structural similarity

Genes annotated directly (1):
- sap30l (SAP30-like): enables, ISS

GO term: non-sequence-specific DNA binding, bending
The activity of binding selectively and non-covalently to DNA in a sequence-independent manner and distorting the original structure of DNA, typically a straight helix, into a bend, or increasing the bend if the original structure was intrinsically bent due to its sequence.
Identifier: GO:0044378
Synonyms: DNA bending involving non-sequence-specific DNA binding
Parent terms: is a DNA binding, bending
